Organism: Rattus norvegicus
Source: miEAA, GO Annotations indirect mature

microRNAs (1):
- rno-miR-18a-5p

microRNA set: DNA-templated transcription termination (GO:0006353)
